Organism: Sus scrofa
Source: Gene Ontology annotations
Aspect: biological process
Evidence codes: IBA biological aspect of ancestor; IEA electronic annotation

Genes annotated directly (4):
- ODAD4 (outer dynein arm docking complex subunit 4): involved in, IEA
- CCDC40 (coiled-coil domain 40 molecular ruler complex subunit): involved in, IBA; IEA
- DNAAF11 (dynein axonemal assembly factor 11): involved in, IEA
- RFX3 (regulatory factor X3): involved in, IEA

GO term: epithelial cilium movement involved in determination of left/right asymmetry
The movement of cilia of epithelial cells of the Left Right Organizer (LRO), also referred to as the node in mouse or the Kupffer's vesicle in zebrafish, resulting in the leftward fluid flow across the LRO and generation or transport of a signal which determines asymmetry in an organism's body plan with respect to the left and right halves.
Identifier: GO:0060287
Synonyms: cilium movement involved in determinationof L/R asymmetry
Parent terms: is a epithelial cilium movement involved in extracellular fluid movement; part of determination of left/right symmetry
